Organism: Bos taurus
Source: Gene Ontology annotations
Aspect: cellular component
Evidence codes: IBA biological aspect of ancestor; IEA electronic annotation; ISS sequence or structural similarity

Genes annotated directly (2):
- TBC1D7 (TBC1 domain family member 7): part of, ISS; IBA
- TSC2 (TSC complex subunit 2): part of, IEA

GO term: TSC1-TSC2 complex
A protein complex consisting of at least tumerin and hamartin; its formation may regulate hamartin homomultimer formation. The complex acts as a GTPase activating protein (GAP) for the small GTPase (Rheb), and inhibits the TOR signaling pathway.
Identifier: GO:0033596
Synonyms: tuberin-hamartin complex; tuberous sclerosis complex
Parent terms: is a protein-containing complex; part of cytosol
